Set: MP_IMMOTILE_RESPIRATORY_CILIA
Species: Mus musculus
Database: MSigDB 2026.2.Mm, Mammalian Phenotype Ontology
Description: failure of the multiple epithelial tiny, motile hair-like projections of the repiratory tract epithelium to beat with a characteristic whip-like pattern in order to promote transport of fluids and other cells across the epithelium of the respiratory tract
Exact source: MP:0011649

Members (17):
- Dnai1 (dynein axonemal intermediate chain 1)
- Odad2 (outer dynein arm docking complex subunit 2)
- Odad3 (outer dynein arm docking complex subunit 3)
- Ciroz (ciliated left-right organizer protein containing ZP-N domains)
- Ccdc39 (coiled-coil domain containing 39)
- Pcsk5 (proprotein convertase subtilisin/kexin type 5)
- Spag17 (sperm associated antigen 17)
- Dnaaf5 (dynein, axonemal assembly factor 5)
- Daw1 (dynein assembly factor with WDR repeat domains 1)
- Dnai2 (dynein axonemal intermediate chain 2)
- Dnaaf11 (dynein axonemal assembly factor 11)
- Dnah5 (dynein, axonemal, heavy chain 5)
- Dnah11 (dynein, axonemal, heavy chain 11)
- Dnaaf4 (dynein axonemal assembly factor 4)
- Dnaaf3 (dynein, axonemal assembly factor 3)
- Dnaaf2 (dynein, axonemal assembly factor 2)
- Ap1b1 (adaptor protein complex AP-1, beta 1 subunit)
